Organism: Mus musculus
Source: Mouse Genome Informatics, Mammalian Phenotype annotations of single-gene genotypes

Genes whose perturbation gives this phenotype (33):
- Pdcd1lg2 (programmed cell death 1 ligand 2): Pdcd1lg2<tm3Shr>/Pdcd1lg2<tm3Shr> PMID:16606670
- Il23a (interleukin 23, alpha subunit p19): Il23a<tm1Dnax>/Il23a<tm1Dnax> PMID:16688182
- Bbc3 (BCL2 binding component 3): Bbc3<tm1Ast>/Bbc3<tm1Ast> PMID:18287039
- G6pc2 (glucose-6-phosphatase, catalytic, 2): G6pc2<tm1.1Pesa>/G6pc2<tm1.1Pesa> PMID:20439719
- Pik3cg (phosphatidylinositol-4,5-bisphosphate 3-kinase catalytic subunit gamma): Pik3cg<tm1Dwu>/Pik3cg<tm1Dwu> PMID:18250413
- Erap1 (endoplasmic reticulum aminopeptidase 1): Erap1<tm1Nsha>/Erap1<tm1Nsha> PMID:16299505; Erap1<tm1Luc>/Erap1<tm1Luc> PMID:16505142
- Rras2 (RAS oncogene related 2): Rras2<Gt(OST361011)Lex>/Rras2<Gt(OST361011)Lex> PMID:19561613
- Lat2 (linker for activation of T cells family, member 2): Lat2<tm1Wz>/Lat2<tm1Wz> PMID:17081783
- Psme2 (proteasome (prosome, macropain) activator subunit 2 (PA28 beta)): Psme2<tm1Yya>/Psme2<tm1Yya> PMID:10591649
- Mcl1 (myeloid cell leukemia sequence 1): Mcl1<tm1Yen>/Mcl1<tm1Yen> PMID:19234191
- Cd302 (CD302 antigen): Cd302<tm1.1Dnjh>/Cd302<tm1.1Dnjh> PMID:27316686
- Prkd2 (protein kinase D2): Prkd2<tm1.1Daca>/Prkd2<tm1.1Daca> PMID:20819079
- Il12b (interleukin 12b): Il12b<tm1Jm>/Il12b<tm1Jm> PMID:16688182
- Ppp3cb (protein phosphatase 3, catalytic subunit, beta isoform): Ppp3cb<M1Btlr>/Ppp3cb<M1Btlr>; Ppp3cb<M1Btlr>/Ppp3cb<+>; Ppp3cb<m2Btlr>/Ppp3cb<m2Btlr>; 1 more
- Il21r (interleukin 21 receptor): Il21r<tm1Wjl>/Il21r<tm1Wjl> PMID:15630141
- Havcr2 (hepatitis A virus cellular receptor 2): Havcr2<tm1Bmed>/Havcr2<tm1Bmed> PMID:22875804
- Cd70 (CD70 antigen): Cd70<tm1.1Jda>/Cd70<tm1.1Jda> PMID:23269247
- Agk (acylglycerol kinase): Agk<em1Qiz>/Agk<em1Qiz> PMID:31204281
- Itk (IL2 inducible T cell kinase): Itk<tm1Ljb>/Itk<tm1Ljb> PMID:16860759; Itk<m1Btlr>/Itk<m1Btlr>
- Pvrig (poliovirus receptor related immunoglobulin domain containing): Pvrig<tm1.2Sgng>/Pvrig<tm1.2Sgng> PMID:30659055
- Snrnp40 (small nuclear ribonucleoprotein 40 (U5)): Snrnp40<em1Btlr>/Snrnp40<swp> PMID:31427773
- Il15 (interleukin 15): Il15<tm1Imx>/Il15<tm1Imx> PMID:15630141
- Foxp3 (forkhead box P3): Foxp3<tm2Flv>/Y PMID:17220876
- Inpp5d (inositol polyphosphate-5-phosphatase D): Inpp5d<tm1Rkh>/Inpp5d<tm1Rkh> PMID:10606629
- Stk4 (serine/threonine kinase 4): Stk4<tm1.2Wtao>/Stk4<tm1.2Wtao> PMID:19692642
- Ifnar1 (interferon (alpha and beta) receptor 1): Ifnar1<tm1Agt>/Ifnar1<tm1Agt> PMID:10209048
- Xcr1 (chemokine (C motif) receptor 1): Xcr1<tm2(HBEGF/Venus)Ksho>/Xcr1<+> PMID:23670193
- Cd274 (CD274 antigen): Cd274<tm1Lpc>/Cd274<tm1Lpc> PMID:15030776
- Cd3g (CD3 antigen, gamma polypeptide): Cd3g<tm1Amk>/Cd3g<tm1Amk> PMID:11160319
- Cd8a (CD8 subunit alpha): Cd8a<m2Btlr>/Cd8a<m2Btlr>
- Vav1 (vav guanine nucleotide exchange factor 1): Vav1<tm4Tyb>/Vav1<tm4Tyb> PMID:20009105; Vav1<tm1Tyb>/Vav1<tm1Tyb> PMID:20009105
- Hsh2d (hematopoietic SH2 domain containing): Hsh2d<tm1Viss>/Hsh2d<tm1Viss> PMID:16880512
- Bcl2l11 (BCL2 like 11): Bcl2l11<tm1.1Ast>/Bcl2l11<tm1.1Ast> PMID:18287039

Further genes annotated to more specific terms (67):
- 1700016L21Rik (RIKEN cDNA 1700016L21 gene)
- B2m (beta-2 microglobulin)
- Batf3 (basic leucine zipper transcription factor, ATF-like 3)
- Bcl10 (B cell leukemia/lymphoma 10)
- Bcl3 (B cell leukemia/lymphoma 3)
- Card11 (caspase recruitment domain family, member 11)
- Cd226 (CD226 antigen)
- Cd27 (CD27 antigen)
- Cd28 (CD28 antigen)
- Cd7 (CD7 antigen)
- Cd8b1 (CD8 subunit beta 1)
- Chrm1 (cholinergic receptor, muscarinic 1, CNS)
- Cimap2 (ciliary microtubule associated protein 2)
- Ctsc (cathepsin C)
- Ebag9 (estrogen receptor-binding fragment-associated gene 9)
- Elf4 (E74 like ETS transcription factor 4)
- Fas (Fas cell surface death receptor)
- Fasl (Fas ligand)
- Gzma (granzyme A)
- Gzmb (granzyme B)
- H2-M3 (histocompatibility 2, M region locus 3)
- Ifnar2 (interferon (alpha and beta) receptor 2)
- Ifng (interferon gamma)
- Ifngr1 (interferon gamma receptor 1)
- Ifngr2 (interferon gamma receptor 2)
- Il2 (interleukin 2)
- Il20rb (interleukin 20 receptor beta)
- Il6 (interleukin 6)
- Immp2l (IMP2 inner mitochondrial membrane peptidase-like (S. cerevisiae))
- Irf8 (interferon regulatory factor 8)
- Itgal (integrin alpha L)
- Itgb2 (integrin beta 2)
- Lck (lck proto-oncogene, Src family tyrosine kinase)
- Lmbr1l (limb region 1 like)
- Ly75 (lymphocyte antigen 75)
- Lyst (lysosomal trafficking regulator)
- Mbtps1 (membrane-bound transcription factor peptidase, site 1)
- Pla2g2d (phospholipase A2, group IID)
- Pnliprp2 (pancreatic lipase-related protein 2)
- Pnp (purine-nucleoside phosphorylase)
- Prf1 (perforin 1 (pore forming protein))
- Psmb10 (proteasome (prosome, macropain) subunit, beta type 10)
- Ptprc (protein tyrosine phosphatase receptor type C)
- Ptprcap (protein tyrosine phosphatase receptor type C polypeptide-associated protein)
- Rab27a (RAB27A, member RAS oncogene family)
- Rabggta (Rab geranylgeranyl transferase, a subunit)
- Rac2 (Rac family small GTPase 2)
- Rel (Rel proto-oncogene, NFKB subunit)
- Relb (Relb proto-oncogene, NFKB subunit)
- Serpinb9 (serine (or cysteine) peptidase inhibitor, clade B, member 9)
- Sh2d1a (SH2 domain containing 1A)
- Stat1 (signal transducer and activator of transcription 1)
- Stat6 (signal transducer and activator of transcription 6)
- Stx11 (syntaxin 11)
- Tagln2 (transgelin 2)
- Tap1 (transporter 1, ATP-binding cassette, sub-family B (MDR/TAP))
- Tap2 (transporter 2, ATP-binding cassette, sub-family B (MDR/TAP))
- Tapbp (TAP binding protein)
- Tnf (tumor necrosis factor)
- Tnfaip8l2 (tumor necrosis factor, alpha-induced protein 8-like 2)
- Tnfrsf9 (tumor necrosis factor receptor superfamily, member 9)
- Tnfsf14 (tumor necrosis factor (ligand) superfamily, member 14)
- Tnfsf9 (tumor necrosis factor (ligand) superfamily, member 9)
- Tox (thymocyte selection-associated high mobility group box)
- Tpp2 (tripeptidyl peptidase II)
- Unc13d (unc-13 homolog D)
- Xcl1 (chemokine (C motif) ligand 1)

Phenotype: abnormal CD8-positive, alpha-beta T cell physiology
any functional anomaly of the subset of T lymphocytes that express the CD8 marker on the cell surface
Identifier: MP:0004392
Synonyms: abnormal CD8+ T cell physiology; abnormal CD8-positive T cell physiology
Parent terms: is a abnormal T cell physiology
Child terms with annotated genes: abnormal cytotoxic T cell physiology (75)
